Organism: Homo sapiens
Source: ChEA3 tissue library, upper GI
Content: genes co-expressed with the factor in samples of this tissue

Co-expressed genes (300):
RP11-603J24.7, RP11-366M4.15, TTR, HINT1P1, BP-2168N6.3, ACSL1, TMIGD1, UCN3, TSEN15P1, CLUHP4, SLC38A8, RPL23AP89, RPL12P25, RPL21P66, RPS20P5, JTBP1, RP11-170N16.1, RP11-211A18.1, TIMM8AP1, SIGLEC15, AC019129.1, CCL19, ARHGEF39, DEPP1, AC006548.19,
CTA-242H14.1, C12orf42, IGFBPL1, NKX2-2, CTD-2267D19.4, BTG2, RP11-69M1.4, ABCC11, C1orf105, INSM1, HEPACAM2, HNRNPA1P76, EGF, SLC35F3, RFX6, NEUROD1, MORF4L1P1, RP11-1070A24.1, AC105402.3, PPP4R4, PRKCG, GHRL, GPR160, RPL34P33, NPAS4,
RP11-438J1.1, MRM1, BTBD17, RP11-481K16.2, RP11-19N8.2, EGR4, SPRY2, NPHP4, RP4-620F22.3, ISL1, C12orf75, ASAH1, PNPT1P1, VWA5B2, DNAJA4, POU3F2, SSTR3, SDHAF2, CFC1, KRT8P30, TBL1X, ARX, FBXO2, CTD-2666L21.3, C16orf86,
RPS26P15, RP3-520B18.1, SMC1B, RPL39P34, RP11-368J21.3, PPP1R1A, NFE2L3P1, CLU, TMEM38A, RNF8, TSPYL2, HSPA6, CLCNKA, ADCY1, RP11-111F16.2, HMGN2P17, YPEL5, GPR18, TEX22, HOXB8, PANX1, BFSP1, ALDH1A1, IRX5, ZNF844,
BHMT, LINGO2, HSPA8P5, MBD4, FOXA2, RPL21P38, ECI1, PRR22, RPL7L1P10, RPL7AP60, MSI1, TCF24, AC073410.1, MOB1B, IL34, LVRN, ABCC8, CNNM1, DPH6, ACOT4, MT1F, SEC11C, CPE, BBS7, C12orf76,
CECR2, TMEM161A, SYT7, PDE8B, RP11-680H20.1, SIK3, CXXC5, CRACDL, MAP3K4, NDUFAB1, PGAM2, CNOT3, CTDNEP1, NPC1L1, PLEKHB1, MFSD6L, ST13P18, SEZ6L, RP4-814D15.2, HSP90B3P, PTPN2P1, RTN4R, SPRTN, AL596220.1, RP11-24H1.1,
AC073072.7, MTHFSD, NR4A1, WDR91, PABPC5, COX10, TMEM74, ARSA, SCGN, SLC16A10, MTND4P30, RPL7AP73, DMRTC1B, PRMT9, SERTAD4BP, ATF3, RP11-288H12.3, ZCCHC3, NBR1, APOBEC3H, ARPC4-TTLL3, ELF5, STARD5, PLEKHG3, RP11-175B9.2,
SSR4, OPRK1, CHGA, RP11-325P15.2, POU3F3, AC090958.5, IP6K2, MAD2L1BP, CCNJL, GAPDHP66, DACH2, TMEM200B, ZNF830, HERPUD1, KCNH6, RCBTB1, GLUD2, FAM221A, RP11-697N18.3, PCDHAC1, RP11-834C11.7, CEP126, CYP26B1, CDH22, TRAPPC4,
C19orf73, TAFAZZIN, NAPEPLD, LAX1, SMPDL3A, RP5-862P8.2, RGS17, PRSS16, ATG10, RP11-1264N5.1, ACOT7, S1PR3, APOA1, HNF1A, PIR, AARS2, AP5Z1, COL4A4, MFSD6, IL6R, CXCL6, ZBED5, CCDC24, EXD1, HSPA1A,
AC108463.2, GFRA3, PLCXD2, RAB39A, EML5, ZXDA, ZNF814, CLEC4G, APOC1, WNT4, ZDHHC18, SHB, AC009060.1, TAF9, MAGEH1, CRYM, MANEA, GRB14, MPZL3, RP4-800G7.2, RP11-526A4.1, XRCC2, ZNF432, MAGT1, WDR48,
AL132640.1, POLR3E, NAAA, DHX58, METTL21EP, KLHL30, MLLT10, CNGA3, TATDN2P2, PROM1, ZMYND15, EEF1A1P17, MPP2, APOL2, GP2, RP11-289K10.1, ATXN7L1, CTD-2651B20.4, COX11, TRPT1, YTHDF1, LY6G5C, ZMAT1, SP4, SLC12A5,
DMRT1, SH3YL1, RP11-330L19.2, PMS2P10, RNF103-CHMP3, SPATA7, FBXO9, ALDH1L2, FOXA3, ITGA8, PHLPP1, PAPSS1, PHGR1, ASGR1, MFAP3L, SHLD1, H3C11, KAT2B, METTL21A, RP4-635E18.9, REDIC1, SLC25A28, TIGIT, BCORL1, FBXO8

Transcription factor: HELT (helt bHLH transcription factor)
